Organism: Homo sapiens
Source: miEAA, GO Annotations indirect mature

microRNAs (449):
hsa-let-7a-2-3p, hsa-let-7b-5p, hsa-let-7g-3p, hsa-miR-1-3p, hsa-miR-100-5p, hsa-miR-103a-3p, hsa-miR-107, hsa-miR-10a-5p, hsa-miR-10b-3p, hsa-miR-10b-5p, hsa-miR-1184, hsa-miR-1199-5p, hsa-miR-1205, hsa-miR-1207-5p, hsa-miR-122-5p, hsa-miR-1225-3p, hsa-miR-1228-3p, hsa-miR-1233-3p, hsa-miR-1233-5p, hsa-miR-1234-3p, hsa-miR-1237-5p, hsa-miR-124-3p, hsa-miR-1246, hsa-miR-1247-3p, hsa-miR-1249-5p,
hsa-miR-125a-5p, hsa-miR-125b-5p, hsa-miR-1271-3p, hsa-miR-1273h-5p, hsa-miR-1283, hsa-miR-1288-5p, hsa-miR-1303, hsa-miR-1304-3p, hsa-miR-132-3p, hsa-miR-1321, hsa-miR-1343-3p, hsa-miR-142-5p, hsa-miR-143-5p, hsa-miR-146b-5p, hsa-miR-148b-3p, hsa-miR-149-3p, hsa-miR-153-5p, hsa-miR-154-5p, hsa-miR-1587, hsa-miR-15a-5p, hsa-miR-15b-5p, hsa-miR-16-5p, hsa-miR-181a-5p, hsa-miR-1827, hsa-miR-186-5p,
hsa-miR-1909-3p, hsa-miR-1910-3p, hsa-miR-1914-3p, hsa-miR-1915-5p, hsa-miR-193a-5p, hsa-miR-193b-5p, hsa-miR-195-5p, hsa-miR-197-3p, hsa-miR-19a-5p, hsa-miR-19b-1-5p, hsa-miR-19b-2-5p, hsa-miR-203a-3p, hsa-miR-2114-5p, hsa-miR-2115-3p, hsa-miR-2116-3p, hsa-miR-214-3p, hsa-miR-216a-5p, hsa-miR-218-5p, hsa-miR-219b-3p, hsa-miR-23a-5p, hsa-miR-23b-5p, hsa-miR-24-3p, hsa-miR-2467-3p, hsa-miR-26b-3p, hsa-miR-26b-5p,
hsa-miR-297, hsa-miR-298, hsa-miR-302a-5p, hsa-miR-302c-5p, hsa-miR-302f, hsa-miR-3065-5p, hsa-miR-30a-5p, hsa-miR-30b-3p, hsa-miR-3135a, hsa-miR-3135b, hsa-miR-3143, hsa-miR-3149, hsa-miR-3157-5p, hsa-miR-3160-3p, hsa-miR-3170, hsa-miR-3176, hsa-miR-3177-5p, hsa-miR-3184-5p, hsa-miR-3190-5p, hsa-miR-320a-3p, hsa-miR-320b, hsa-miR-320c, hsa-miR-320d, hsa-miR-326, hsa-miR-330-5p,
hsa-miR-331-3p, hsa-miR-335-5p, hsa-miR-338-3p, hsa-miR-338-5p, hsa-miR-339-5p, hsa-miR-342-3p, hsa-miR-345-5p, hsa-miR-34a-5p, hsa-miR-3529-5p, hsa-miR-3606-3p, hsa-miR-3612, hsa-miR-3613-3p, hsa-miR-3619-5p, hsa-miR-3620-5p, hsa-miR-3622b-5p, hsa-miR-3652, hsa-miR-3658, hsa-miR-3665, hsa-miR-3672, hsa-miR-3677-5p, hsa-miR-3689a-3p, hsa-miR-3689b-3p, hsa-miR-3689c, hsa-miR-371a-3p, hsa-miR-371b-5p,
hsa-miR-373-5p, hsa-miR-377-5p, hsa-miR-378a-5p, hsa-miR-378g, hsa-miR-379-5p, hsa-miR-383-5p, hsa-miR-3922-3p, hsa-miR-3929, hsa-miR-3944-5p, hsa-miR-3977, hsa-miR-411-5p, hsa-miR-423-3p, hsa-miR-423-5p, hsa-miR-424-5p, hsa-miR-4256, hsa-miR-4257, hsa-miR-4260, hsa-miR-4264, hsa-miR-4276, hsa-miR-4279, hsa-miR-4282, hsa-miR-4284, hsa-miR-4287, hsa-miR-4307, hsa-miR-431-5p,
hsa-miR-4310, hsa-miR-4429, hsa-miR-4430, hsa-miR-4432, hsa-miR-4436a, hsa-miR-4437, hsa-miR-4451, hsa-miR-4454, hsa-miR-4464, hsa-miR-4469, hsa-miR-4474-3p, hsa-miR-4477a, hsa-miR-4478, hsa-miR-4485-5p, hsa-miR-4487, hsa-miR-4488, hsa-miR-4492, hsa-miR-4494, hsa-miR-4498, hsa-miR-4499, hsa-miR-449c-5p, hsa-miR-4505, hsa-miR-450a-2-3p, hsa-miR-450b-3p, hsa-miR-4510,
hsa-miR-4513, hsa-miR-4521, hsa-miR-4524a-5p, hsa-miR-4524b-5p, hsa-miR-4535, hsa-miR-455-3p, hsa-miR-4640-3p, hsa-miR-4649-3p, hsa-miR-4650-3p, hsa-miR-4651, hsa-miR-4656, hsa-miR-4659a-5p, hsa-miR-4659b-5p, hsa-miR-4662a-3p, hsa-miR-4663, hsa-miR-4666a-5p, hsa-miR-4666b, hsa-miR-4667-3p, hsa-miR-4667-5p, hsa-miR-4674, hsa-miR-4675, hsa-miR-4685-3p, hsa-miR-4685-5p, hsa-miR-4691-3p, hsa-miR-4695-5p,
hsa-miR-4697-5p, hsa-miR-4700-5p, hsa-miR-4706, hsa-miR-4707-3p, hsa-miR-4711-5p, hsa-miR-4713-3p, hsa-miR-4714-3p, hsa-miR-4716-3p, hsa-miR-4716-5p, hsa-miR-4722-5p, hsa-miR-4723-5p, hsa-miR-4728-5p, hsa-miR-4738-3p, hsa-miR-4739, hsa-miR-4741, hsa-miR-4748, hsa-miR-4753-5p, hsa-miR-4755-3p, hsa-miR-4756-5p, hsa-miR-4762-3p, hsa-miR-4763-3p, hsa-miR-4768-3p, hsa-miR-4771, hsa-miR-4772-3p, hsa-miR-4772-5p,
hsa-miR-4776-3p, hsa-miR-4776-5p, hsa-miR-4779, hsa-miR-4781-3p, hsa-miR-4797-5p, hsa-miR-483-5p, hsa-miR-484, hsa-miR-485-5p, hsa-miR-486-3p, hsa-miR-488-3p, hsa-miR-497-5p, hsa-miR-498-5p, hsa-miR-499a-5p, hsa-miR-5000-3p, hsa-miR-5001-5p, hsa-miR-5007-5p, hsa-miR-5008-3p, hsa-miR-502-5p, hsa-miR-503-5p, hsa-miR-504-3p, hsa-miR-504-5p, hsa-miR-506-5p, hsa-miR-5087, hsa-miR-510-3p, hsa-miR-513a-3p,
hsa-miR-513c-3p, hsa-miR-513c-5p, hsa-miR-514b-5p, hsa-miR-518c-5p, hsa-miR-518f-3p, hsa-miR-5190, hsa-miR-5194, hsa-miR-519a-3p, hsa-miR-519b-3p, hsa-miR-519c-3p, hsa-miR-543, hsa-miR-548a-5p, hsa-miR-548ab, hsa-miR-548ad-5p, hsa-miR-548ae-5p, hsa-miR-548ak, hsa-miR-548am-5p, hsa-miR-548ap-5p, hsa-miR-548aq-5p, hsa-miR-548ar-5p, hsa-miR-548as-5p, hsa-miR-548au-5p, hsa-miR-548av-3p, hsa-miR-548av-5p, hsa-miR-548ay-5p,
hsa-miR-548b-5p, hsa-miR-548bb-5p, hsa-miR-548c-3p, hsa-miR-548c-5p, hsa-miR-548d-5p, hsa-miR-548h-5p, hsa-miR-548i, hsa-miR-548j-5p, hsa-miR-548k, hsa-miR-548l, hsa-miR-548o-5p, hsa-miR-548v, hsa-miR-548w, hsa-miR-548y, hsa-miR-550a-3-5p, hsa-miR-550a-5p, hsa-miR-550b-2-5p, hsa-miR-552-3p, hsa-miR-552-5p, hsa-miR-555, hsa-miR-5572, hsa-miR-558, hsa-miR-5588-3p, hsa-miR-559, hsa-miR-5590-3p,
hsa-miR-5590-5p, hsa-miR-5681a, hsa-miR-5683, hsa-miR-5690, hsa-miR-5691, hsa-miR-5692a, hsa-miR-5698, hsa-miR-5700, hsa-miR-5702, hsa-miR-5787, hsa-miR-590-3p, hsa-miR-597-3p, hsa-miR-6077, hsa-miR-608, hsa-miR-6086, hsa-miR-610, hsa-miR-6127, hsa-miR-6129, hsa-miR-6130, hsa-miR-6132, hsa-miR-6133, hsa-miR-615-3p, hsa-miR-615-5p, hsa-miR-616-5p, hsa-miR-6165,
hsa-miR-619-5p, hsa-miR-622, hsa-miR-632, hsa-miR-636, hsa-miR-637, hsa-miR-638, hsa-miR-646, hsa-miR-647, hsa-miR-6499-3p, hsa-miR-650, hsa-miR-6506-5p, hsa-miR-6507-5p, hsa-miR-651-5p, hsa-miR-6511a-5p, hsa-miR-6512-5p, hsa-miR-6516-5p, hsa-miR-653-3p, hsa-miR-657, hsa-miR-661, hsa-miR-665, hsa-miR-6722-3p, hsa-miR-6730-5p, hsa-miR-6732-5p, hsa-miR-6734-5p, hsa-miR-6736-3p,
hsa-miR-6737-3p, hsa-miR-6737-5p, hsa-miR-6738-5p, hsa-miR-6740-5p, hsa-miR-6742-3p, hsa-miR-6746-5p, hsa-miR-675-3p, hsa-miR-6751-3p, hsa-miR-6752-5p, hsa-miR-6755-5p, hsa-miR-6756-5p, hsa-miR-6764-3p, hsa-miR-6766-5p, hsa-miR-6771-5p, hsa-miR-6778-3p, hsa-miR-6778-5p, hsa-miR-6779-5p, hsa-miR-6780a-5p, hsa-miR-6782-5p, hsa-miR-6783-3p, hsa-miR-6783-5p, hsa-miR-6785-5p, hsa-miR-6787-3p, hsa-miR-6794-5p, hsa-miR-6797-5p,
hsa-miR-6798-3p, hsa-miR-6799-5p, hsa-miR-6800-5p, hsa-miR-6802-5p, hsa-miR-6805-3p, hsa-miR-6808-5p, hsa-miR-6812-5p, hsa-miR-6817-3p, hsa-miR-6819-5p, hsa-miR-6822-3p, hsa-miR-6824-3p, hsa-miR-6825-5p, hsa-miR-6829-5p, hsa-miR-6832-5p, hsa-miR-6836-5p, hsa-miR-6837-5p, hsa-miR-6838-5p, hsa-miR-6840-3p, hsa-miR-6841-3p, hsa-miR-6842-3p, hsa-miR-6842-5p, hsa-miR-6846-5p, hsa-miR-6848-5p, hsa-miR-6852-5p, hsa-miR-6855-3p,
hsa-miR-6855-5p, hsa-miR-6864-3p, hsa-miR-6867-3p, hsa-miR-6869-5p, hsa-miR-6870-5p, hsa-miR-6881-5p, hsa-miR-6883-5p, hsa-miR-6884-5p, hsa-miR-6887-3p, hsa-miR-6889-3p, hsa-miR-6890-3p, hsa-miR-6890-5p, hsa-miR-6893-5p, hsa-miR-7-5p, hsa-miR-7106-5p, hsa-miR-7107-5p, hsa-miR-711, hsa-miR-7110-5p, hsa-miR-7111-5p, hsa-miR-7113-3p, hsa-miR-7113-5p, hsa-miR-7155-5p, hsa-miR-7157-3p, hsa-miR-7157-5p, hsa-miR-7159-5p,
hsa-miR-7160-5p, hsa-miR-760, hsa-miR-761, hsa-miR-762, hsa-miR-766-5p, hsa-miR-769-3p, hsa-miR-769-5p, hsa-miR-7704, hsa-miR-7848-3p, hsa-miR-7856-5p, hsa-miR-7977, hsa-miR-8054, hsa-miR-8057, hsa-miR-8068, hsa-miR-8084, hsa-miR-8087, hsa-miR-8089, hsa-miR-9-3p, hsa-miR-924, hsa-miR-92a-3p, hsa-miR-939-3p, hsa-miR-940, hsa-miR-99a-5p, hsa-miR-99b-5p

microRNA set: glycerophospholipid catabolic process (GO:0046475)
